Relations of Homo sapiens ALG2 in curated interaction databases, through Pathway Commons

ALG2 interacts with ANXA11 (BioGRID/HPRD) [PMID 11883939, 12445460, 20691033]; ANXA7 (BioGRID) [PMID 12445460, 20691033]; ATP1A3 (BioGRID) [PMID 33961781]; ATXN1 (IntAct) [PMID 32814053]; CD79B (IntAct/BioGRID) [PMID 28514442]; CFTR (IntAct) [PMID 26618866]; CLEC3A (HPRD) [PMID 12804766]; CNPY3 (BioGRID) [PMID 36966971]; FAM20C (BioGRID) [PMID 32149426]; HMOX2 (IntAct/BioGRID) [PMID 26186194, 28514442, 33961781]; HNF4A (BIND) [PMID 14988562]; HSP90AA1 (BioGRID) [PMID 16004603]; HTT (IntAct) [PMID 32814053]; KIF20A (BioGRID) [PMID 31586073]; KLHL12 (IntAct) [PMID 30190310]; LAMP1 (BioGRID) [PMID 16004603]; LAMTOR1 (BioGRID) [PMID 33961781]; LDHA (BioGRID) [PMID 35271311]; PDCD6IP (BioGRID) [PMID 16004603, 17174262, 18256029, 19520058, 20691033]; PLEKHA4 (BioGRID) [PMID 31091453]; PLSCR3 (BioGRID) [PMID 18256029]; POTEF (BioGRID) [PMID 33961781]; PRKN (BioGRID) [PMID 35509820]; PTK2B (BioGRID) [PMID 12771190]; PTPN23 (BioGRID) [PMID 17174262].
ALG2 interacts with SEC31A (BioGRID) [PMID 20691033]; SHISA5 (BioGRID) [PMID 17889823]; SLC22A4 (BioGRID) [PMID 33961781]; SRI (BioGRID) [PMID 12804766]; TACSTD2 (BioGRID) [PMID 33961781]; TECR (BioGRID) [PMID 35271311]; TGOLN2 (IntAct/BioGRID) [PMID 26186194, 28514442, 33961781]; TRIM67 (BioGRID) [PMID 36215168]; TSG101 (BioGRID) [PMID 16004603, 19520058, 20691033]; VPS28 (BioGRID) [PMID 16004603]; VPS37A (BioGRID) [PMID 16004603]; VSIG4 (BioGRID) [PMID 33961781]; ZRANB1 (BioGRID) [PMID 35944360].